GO term: malate transmembrane transport
Species: Schizosaccharomyces pombe
Database: Gene Ontology annotations
Description: A process in which a malate ion is transported across a membrane.
Identifier: GO:0071423
Synonyms: malate membrane transport; transmembrane malate transport
Parent terms: is a malate transport; is a carboxylic acid transmembrane transport
Child terms with annotated genes: malate import across plasma membrane (1)
Aspect: biological process
Evidence codes: IEA electronic annotation

Genes annotated directly (2):
- mae1 (plasma membrane malate/succinate:proton symporter Mae1): involved in, IEA
- SPOM_SPCC794.06 (TDT malic acid transporter): involved in, IEA
